Organism: Gallus gallus
Source: Gene Ontology annotations
Aspect: biological process
Evidence codes: IBA biological aspect of ancestor; IDA direct assay; IEA electronic annotation; IGI genetic interaction; IMP mutant phenotype; ISS sequence or structural similarity

Genes annotated directly (21):
- GREM1 (gremlin 1, DAN family BMP antagonist): involved in, IEA; ISS (occurs in interdigital region) PMID:9660951
- GAPDH (glyceraldehyde-3-phosphate dehydrogenase): involved in, IMP PMID:12651855
- PIM3 (pim-3 oncogene): involved in, IEA; IBA
- A0A8V0ZC85: involved in, IEA; IBA
- CRYAA (crystallin alpha A): involved in, IBA; ISS PMID:15135047
- SUPV3L1 (Suv3 like RNA helicase): involved in, IEA; ISS
- CAPN3 (calpain 3): involved in, IBA; IEA; ISS
- BCL2 (BCL2 apoptosis regulator): involved in, IEA; ISS; IBA
- INS (insulin): involved in, IDA (occurs in embryo) PMID:9707581
- LEP (leptin): involved in, IDA (occurs in ovarian follicle) PMID:14748693; IDA (occurs in ovarian follicle) PMID:16303278
- SHH (sonic hedgehog): involved in, IEA; ISS
- ANKRD1 (ankyrin repeat domain 1): involved in, IMP (part of skeletal muscle myoblast) PMID:24644428
- EXFABP (extracellular fatty acid-binding protein): involved in, IMP (occurs in myoblast) PMID:12891703; IMP PMID:15455366; IMP PMID:12891703
- BIRC2 (baculoviral IAP repeat containing 2): involved in, IDA PMID:9372964; IGI with UniProtKB:P29452 PMID:9372964; IBA
- MED1 (mediator complex subunit 1): involved in, ISS; IEA
- IGF1 (insulin like growth factor 1): involved in, IBA; IEA; ISS
- NAA35 (N(alpha)-acetyltransferase 35, NatC auxiliary subunit): involved in, ISS; IBA
- GH (growth hormone): involved in, IDA (occurs in uterine tube magnum; occurs in avian uterine tube isthmus; occurs in oviduct shell gland) PMID:24744268
- BCL6 (BCL6 transcription repressor): involved in, ISS PMID:11092811
- API5 (apoptosis inhibitor 5): involved in, IBA; IEA; ISS
- TBX3 (T-box transcription factor 3): involved in, IEA; ISS

Genes annotated directly: involved in, IEA (138):
- A0A8V0YWF9
- A0A8V1A7Z6
- A0A8V1AM64
- ANGPT1 (angiopoietin 1)
- ANGPT4 (angiopoietin 4)
- ANGPTL4 (angiopoietin like 4)
- ANKLE2 (ankyrin repeat and LEM domain containing 2)
- APIP (APAF1 interacting protein)
- AQP1 (aquaporin 1)
- ARL6IP1 (ADP ribosylation factor like GTPase 6 interacting protein 1)
- ASCL1 (achaete-scute family bHLH transcription factor 1)
- ASNS (asparagine synthetase (glutamine-hydrolyzing))
- ATAD3B (ATPase family, AAA domain containing 3B)
- AVEN (apoptosis and caspase activation inhibitor)
- BARD1 (BRCA1 associated RING domain 1)
- BRAF (B-Raf proto-oncogene, serine/threonine kinase)
- BRE (brain and reproductive organ-expressed (TNFRSF1A modulator))
- CAAP1 (caspase activity and apoptosis inhibitor 1)
- CAT (catalase)
- CBL (Cbl proto-oncogene)
- CD38 (CD38 molecule)
- CD74 (CD74 molecule)
- CIAPIN1 (cytokine induced apoptosis inhibitor 1)
- CIB1 (calcium and integrin binding family member 1)
- CKMT1B (creatine kinase, mitochondrial 1B)
- COPS5 (COP9 signalosome subunit 5)
- CSF1R (colony stimulating factor 1 receptor)
- CTH (cystathionine gamma-lyase)
- CTNNB1 (catenin beta 1)
- DAB2 (DAB adaptor protein 2)
- DAPK1 (death-associated protein kinase 1)
- DNAJA1 (DnaJ heat shock protein family (Hsp40) member A1)
- DSG2 (desmoglein 2)
- DYRK3 (dual specificity tyrosine phosphorylation regulated kinase 3)
- EGR3 (early growth response 3)
- FAIM
- FAM129B (family with sequence similarity 129 member B)
- FAM46B (family with sequence similarity 46 member B)
- FFAR4 (free fatty acid receptor 4)
- FHL2 (four and a half LIM domains 2)
- FIGNL1 (fidgetin like 1)
- FLT4 (fms related tyrosine kinase 4)
- FOXO1 (forkhead box O1)
- FSTL1 (follistatin like 1)
- GAS1 (growth arrest specific 1)
- GATA4 (GATA binding protein 4)
- GATA6 (GATA binding protein 6)
- GCG (glucagon)
- GCLC (glutamate-cysteine ligase catalytic subunit)
- GHRL (ghrelin/obestatin prepropeptide)
- GLO1 (glyoxalase I)
- GMEB1 (glucocorticoid modulatory element binding protein 1)
- GRK5 (G protein-coupled receptor kinase 5)
- HAX1 (HCLS1 associated protein X-1)
- HCK (HCK proto-oncogene, Src family tyrosine kinase)
- HDAC1 (histone deacetylase 1)
- HIP1R (huntingtin interacting protein 1 related)
- HIPK3 (homeodomain interacting protein kinase 3)
- HSP90B1 (heat shock protein 90 beta family member 1)
- HSPA5 (heat shock 70kDa protein 5 (glucose-regulated protein, 78kDa))
- HSPD1 (heat shock protein family D (Hsp60) member 1)
- IGF1R (insulin like growth factor 1 receptor)
- ITCH (itchy E3 ubiquitin protein ligase)
- KDR (kinase insert domain receptor)
- KIF14 (kinesin family member 14)
- KRT18 (keratin 18)
- LAMTOR5 (late endosomal/lysosomal adaptor, MAPK and MTOR activator 5)
- LOC100858386 (uncharacterized LOC100858386)
- LRRC27 (leucine rich repeat containing 27)
- MDM2 (MDM2 proto-oncogene)
- MDM4 (MDM4, p53 regulator)
- MGMT (O-6-methylguanine-DNA methyltransferase)
- MIF (macrophage migration inhibitory factor)
- MMP9 (matrix metallopeptidase 9)
- MRE11 (MRE11 homolog, double strand break repair nuclease)
- MTDH (metadherin)
- MYDGF (myeloid derived growth factor)
- NCKAP1L (NCK associated protein 1 like)
- NPM1 (nucleophosmin)
- NTSR1 (neurotensin receptor 1)
- NUAK2 (NUAK family kinase 2)
- NUP62CL (nucleoporin 62 C-terminal like)
- OPA1 (OPA1, mitochondrial dynamin like GTPase)
- OSR1 (odd-skipped related transciption factor 1)
- PAK2 (p21 (RAC1) activated kinase 2)
- PAX2 (paired box 2)
- PDCD10 (programmed cell death 10)
- PDPK1 (3-phosphoinositide dependent protein kinase 1)
- PHB2 (prohibitin 2)
- PHIP (pleckstrin homology domain interacting protein)
- PIK3R1 (phosphoinositide-3-kinase regulatory subunit 1)
- PINK1 (PTEN induced putative kinase 1)
- PKHD1 (polycystic kidney and hepatic disease 1 (autosomal recessive))
- PLK1 (polo like kinase 1)
- PLK2 (polo like kinase 2)
- PLK3 (polo like kinase 3)
- POU3F3 (POU class 3 homeobox 3)
- POU4F1 (POU class 4 homeobox 1)
- PPIF (peptidylprolyl isomerase F)
- PPT1 (palmitoyl-protein thioesterase 1)
- PRDX3 (peroxiredoxin 3)
- PRELID1 (PRELI domain containing 1)
- PRKAA2 (protein kinase AMP-activated catalytic subunit alpha 2)
- PRKDC (protein kinase, DNA-activated, catalytic polypeptide)
- PRLR (prolactin receptor)
- PSEN1 (presenilin 1)
- PSMD10 (proteasome 26S subunit, non-ATPase 10)
- PTK2B (protein tyrosine kinase 2 beta)
- RAF1 (Raf-1 proto-oncogene, serine/threonine kinase)
- RPS3A (ribosomal protein S3A)
- RPS6KA1 (ribosomal protein S6 kinase A1)
- RPS6KA3 (ribosomal protein S6 kinase A3)
- RPS6KB1 (ribosomal protein S6 kinase B1)
- SFRP1 (secreted frizzled related protein 1)
- SHC1 (SHC adaptor protein 1)
- SIAH2 (siah E3 ubiquitin protein ligase 2)
- SIRT1 (sirtuin 1)
- SIX5 (SIX homeobox 5)
- SMAD5 (SMAD family member 5)
- SMAD6 (SMAD family member 6)
- SOX10 (SRY-box 10)
- SOX8 (SRY-box 8)
- SPRY2 (sprouty RTK signaling antagonist 2)
- SRC (SRC proto-oncogene, non-receptor tyrosine kinase)
- TAF9 (TATA-box binding protein associated factor 9)
- TEK (TEK receptor tyrosine kinase)
- TFRC (transferrin receptor)
- THBS1 (thrombospondin 1)
- TMBIM4 (transmembrane BAX inhibitor motif containing protein 4)
- TMEM14A (transmembrane protein 14A)
- TMIGD1 (transmembrane and immunoglobulin domain containing 1)
- TNFRSF18 (TNF receptor superfamily member 18)
- TOR4A (torsin family 4 member A)
- TRIAP1 (TP53 regulated inhibitor of apoptosis 1)
- VTCN1 (V-set domain containing T cell activation inhibitor 1)
- WFS1 (wolframin ER transmembrane glycoprotein)
- XBP1 (X-box binding protein 1)
- ZFAND6 (zinc finger AN1-type containing 6)

Genes annotated directly: involved in, IBA (22):
HIGD1C, BIRC5, CASP14, BAK1, ERBB2, PTMA, FAS, BIRC7, BCL2L10, UBE2Z, TAX1BP1, CERKL, ERBB3, SPHK1, HSPB2, SH3RF3, BOK, TSC22D1, PIM1, MIEN1, HSPB1, LOC768589

Genes annotated directly: involved in, IBA; IEA (15):
- WT1 (Wilms tumor 1)
- BIRC8 (baculoviral IAP repeat containing 8)
- EGFR (epidermal growth factor receptor)
- DSTYK (dual serine/threonine and tyrosine protein kinase)
- MCL1 (MCL1 apoptosis regulator, BCL2 family member)
- CRYAB (crystallin alpha B)
- BCL2L1 (BCL2 like 1)
- RHBDD1 (rhomboid domain containing 1)
- GAS6 (growth arrest specific 6)
- SH3RF1 (SH3 domain containing ring finger 1)
- BIRC6 (baculoviral IAP repeat containing 6)
- HYPK (huntingtin interacting protein K)
- ERBB4 (erb-b2 receptor tyrosine kinase 4)
- SH3RF2 (SH3 domain containing ring finger 2)
- HGF (hepatocyte growth factor)

Genes annotated directly: involved in, ISS (5):
KLHL20, NME2, RELA, RNASE6, SGMS1

Further genes annotated to more specific terms (133):
- A0A8V0YDX3
- A0A8V0YHD2
- A0A8V0YJ50
- A0A8V0YP46
- A0A8V0ZI40
- A0A8V0ZVA9
- ACAA2 (acetyl-CoA acyltransferase 2)
- ACKR3 (atypical chemokine receptor 3)
- ARG2 (arginase 2)
- ATAD5 (ATPase family, AAA domain containing 5)
- ATF4 (activating transcription factor 4)
- ATVR1 (serine/threonine-protein kinase receptor)
- BAG3 (BCL2 associated athanogene 3)
- BAG5 (BAG cochaperone 5)
- BDNF (brain derived neurotrophic factor)
- BMP4 (bone morphogenetic protein 4)
- BRCA1 (BRCA1 DNA repair associated)
- CAV1 (caveolin 1)
- CFLAR (CASP8 and FADD like apoptosis regulator)
- CHL1 (cell adhesion molecule L1 like)
- CIDEA (cell death-inducing DFFA-like effector a)
- CLCF1 (cardiotrophin-like cytokine factor 1)
- CLU (clusterin)
- CNTF (ciliary neurotrophic factor)
- CNTFR (ciliary neurotrophic factor receptor)
- CREB3L4 (cAMP responsive element binding protein 3 like 4)
- CRLF1 (cytokine receptor like factor 1)
- DDIAS (DNA damage induced apoptosis suppressor)
- DFFA (DNA fragmentation factor subunit alpha)
- DLL1 (delta like canonical Notch ligand 1)
- DNMT1 (DNA methyltransferase 1)
- EN1 (engrailed homeobox 1)
- EN2 (engrailed homeobox 2)
- FADD (Fas associated via death domain)
- FAIM2
- FGB (fibrinogen beta chain)
- FGF20 (fibroblast growth factor 20)
- FGG (fibrinogen gamma chain)
- FOXB1 (forkhead box B1)
- FOXP1 (forkhead box P1)
- FZD1 (frizzled class receptor 1)
- FZD3 (frizzled class receptor 3)
- FZD9 (frizzled class receptor 9)
- G2E3 (G2/M-phase specific E3 ubiquitin protein ligase)
- GATA2 (GATA binding protein 2)
- GATA3 (GATA binding protein 3)
- GDNF (glial cell derived neurotrophic factor)
- GHITM (growth hormone inducible transmembrane protein)
- GPX1 (glutathione peroxidase 1)
- GRIA4 (glutamate ionotropic receptor AMPA type subunit 4)
- HAND2 (heart and neural crest derivatives expressed 2)
- HCLS1 (hematopoietic cell-specific Lyn substrate 1)
- HERPUD1 (homocysteine inducible ER protein with ubiquitin like domain 1)
- HIF1A (hypoxia inducible factor 1 alpha subunit)
- HMOX1 (heme oxygenase 1)
- HTT (huntingtin)
- HYOU1 (hypoxia up-regulated 1)
- IL10 (interleukin 10)
- IL6ST (interleukin 6 signal transducer)
- ISL1 (ISL LIM homeobox 1)
- ITGA6 (integrin subunit alpha 6)
- ITGAV (integrin subunit alpha V)
- ITGB1 (integrin subunit beta 1)
- KDM1A (lysine demethylase 1A)
- KDM2B (lysine demethylase 2B)
- KRIT1 (KRIT1, ankyrin repeat containing)
- LGALS3 (galectin 3)
- LOC107049501 (astrocytic phosphoprotein PEA-15-like)
- LOC107050103 (E3 ubiquitin-protein ligase synoviolin-like)
- LOC378902 (death domain-containing tumor necrosis factor receptor superfamily member 23)
- LRP6 (LDL receptor related protein 6)
- LRRK2 (leucine rich repeat kinase 2)
- MAEA (macrophage erythroblast attacher, E3 ubiquitin ligase)
- MAZ (MYC associated zinc finger protein)
- MERTK (MER proto-oncogene, tyrosine kinase)
- NEUROD1 (neuronal differentiation 1)
- NFE2L2 (nuclear factor, erythroid 2 like 2)
- NGF (nerve growth factor)
- NKX2-5 (NK2 homeobox 5)
- NME5 (NME/NM23 family member 5)
- NOC2L (NOC2 like nucleolar associated transcriptional repressor)
- NONO (non-POU domain containing, octamer-binding)
- NOTCH1 (notch 1)
- NPPC (natriuretic peptide C)
- NTRK1 (neurotrophic receptor tyrosine kinase 1)
- NTRK2 (neurotrophic receptor tyrosine kinase 2)
- PAK4 (p21 (RAC1) activated kinase 4)
- PARK2 (parkin RBR E3 ubiquitin protein ligase)
- PARK7 (Parkinsonism associated deglycase)
- PARL (presenilin associated rhomboid like)
- PLXND1 (plexin D1)
- POU3F4 (POU class 3 homeobox 4)
- PPEF1 (protein phosphatase with EF-hand domain 1)
- PPEF2 (protein phosphatase with EF-hand domain 2)
- PRKCA (protein kinase C alpha)
- PRKCH (protein kinase C eta)
- PRKCI (protein kinase C iota)
- PRKCQ (protein kinase C theta)
- PTK2 (protein tyrosine kinase 2)
- PTPN1 (protein tyrosine phosphatase non-receptor type 1)
- PTRH2 (peptidyl-tRNA hydrolase 2)
- QARS (glutaminyl-tRNA synthetase)
- RACK1 (receptor for activated C kinase 1)
- RETREG1 (reticulophagy regulator 1)
- RFFL (ring finger and FYVE like domain containing E3 ubiquitin protein ligase)
- RNF34 (ring finger protein 34)
- SCG2 (secretogranin II)
- SEMA3E (semaphorin 3E)
- SFRP2 (secreted frizzled related protein 2)
- SLC1A1 (solute carrier family 1 member 1)
- SLC35F6 (solute carrier family 35 member F6)
- SOD2 (superoxide dismutase 2, mitochondrial)
- STAT3 (signal transducer and activator of transcription 3)
- STUB1 (STIP1 homology and U-box containing protein 1)
- TERT (telomerase reverse transcriptase)
- TLE1 (transducin like enhancer of split 1)
- TMBIM1 (transmembrane BAX inhibitor motif containing 1)
- TMBIM6 (transmembrane BAX inhibitor motif containing 6)
- TNFAIP3 (TNF alpha induced protein 3)
- TNIP2 (TNFAIP3 interacting protein 2)
- TOX3 (TOX high mobility group box family member 3)
- TPT1 (tumor protein, translationally-controlled 1)
- TRIM32 (tripartite motif containing 32)
- TSC22D4 (TSC22 domain family member 4)
- UNC5B (unc-5 netrin receptor B)
- URI1 (URI1 prefoldin like chaperone)
- VPS54 (VPS54 subunit of GARP complex)
- VSTM2L (V-set and transmembrane domain containing 2 like)
- YAP1 (Yes associated protein 1)
- YBX3 (Y-box binding protein 3)
- ZC3H12A (zinc finger CCCH-type containing 12A)
- ZNF385A (zinc finger protein 385A)
- ZPR1 (ZPR1 zinc finger)

GO term: negative regulation of apoptotic process
Any process that stops, prevents, or reduces the frequency, rate or extent of cell death by apoptotic process.
Identifier: GO:0043066
Synonyms: anti-apoptosis; down regulation of apoptosis; down-regulation of apoptosis; downregulation of apoptosis
Parent terms: is a regulation of apoptotic process; is a negative regulation of programmed cell death
Regulates: negatively regulates apoptotic process
Child terms with annotated genes: negative regulation of muscle cell apoptotic process (11); negative regulation of myeloid cell apoptotic process (2); negative regulation of glial cell apoptotic process (5); negative regulation of neuron apoptotic process (52); negative regulation of apoptotic process in bone marrow cell (1); negative regulation of execution phase of apoptosis (5); negative regulation of epithelial cell apoptotic process (5); negative regulation of leukocyte apoptotic process (14); negative regulation of fibroblast apoptotic process (2); negative regulation of endothelial cell apoptotic process (13); negative regulation of anoikis (11); negative regulation of mesenchymal cell apoptotic process (1); negative regulation of apoptotic signaling pathway (94)
